# NUMB

Organism: Homo sapiens
Source: Harmonizome dataset Pathway Commons Protein-Protein Interactions
Set type: interacting protein
Association: protein-protein associations from low-throughput or high-throughput protein-protein interaction data
Measurement: association by data aggregation

numb homolog (Drosophila). The protein encoded by this gene plays a role in the determination of cell fates during development. The encoded protein, whose degradation is induced in a proteasome-dependent manner by MDM2, is a membrane-bound protein that has been shown to associate with EPS15, LNX1, and NOTCH1. Four transcript variants encoding different isoforms have been found for this gene. [provided by RefSeq, Jul 2008] (NCBI Entrez Gene Database, 8650)

Genes (97):
AAK1, AP1B1, AP2A1, AP2A2, AP2B1, AP2M1, AP2S1, APP, BCR, BTRC, CCNB1, CDH1, CDH3, CDK1, CTNNB1, CTNND1, DPYSL2, EGFR, EPN1, EPS15, EPS15L1, FCHO2, GLI1, HNRNPA2B1, ITCH,
ITGB2, ITGB3, ITGB5, L1CAM, LNX1, LNX2, MASP1, MDM2, MEA1, NECAP2, NOTCH1, NOTCH2, NOTCH3, NOTCH4, PRKCA, PRKCB, PRKCD, PRKCE, PRKCG, PRKCH, PRKCZ, PSMA1, PSMA2, PSMA3, PSMA4,
PSMA5, PSMA6, PSMA7, PSMA8, PSMB1, PSMB10, PSMB2, PSMB3, PSMB4, PSMB5, PSMB6, PSMB7, PSMB8, PSMB9, PSMC1, PSMC2, PSMC3, PSMC4, PSMC5, PSMC6, PSMD1, PSMD10, PSMD11, PSMD12, PSMD13,
PSMD14, PSMD2, PSMD3, PSMD4, PSMD5, PSMD6, PSMD7, PSMD8, PSMD9, PSME1, PSME2, PSME3, PSME4, PSMF1, RALBP1, REPS1, REPS2, RPL3, SIAH1, SRC, TP53, UBC

Link: http://www.ncbi.nlm.nih.gov/gene/8650
